# regulation of nfat protein import into nucleus

Organism: Homo sapiens
Source: Harmonizome dataset GO Biological Process Annotations
Set type: biological process
Association: gene-biological process associations from curated gene annotations
Measurement: association by literature curation

Any process that modulates the frequency, rate or extent of the movement of an NFAT protein from the cytoplasm to the nucleus. (Gene Ontology, GO_0051532)

Genes (13):
- LACRT (lacritin)
- PPP3CA (protein phosphatase 3 catalytic subunit alpha)
- DYRK2 (dual specificity tyrosine phosphorylation regulated kinase 2)
- AKAP6 (A-kinase anchoring protein 6)
- MAPK7 (mitogen-activated protein kinase 7)
- SLC9A1 (solute carrier family 9 member A1)
- PPP3R1 (protein phosphatase 3 regulatory subunit B, alpha)
- TNF (tumor necrosis factor)
- PPP3CB (protein phosphatase 3 catalytic subunit beta)
- TBC1D10C (TBC1 domain family member 10C)
- GSK3B (glycogen synthase kinase 3 beta)
- CHERP (calcium homeostasis endoplasmic reticulum protein)
- MTOR (mechanistic target of rapamycin kinase)

Link: http://amigo.geneontology.org/amigo/term/GO:0051532
